# Pulmonary venoocclusive disease

Organism: Homo sapiens
Source: Enrichr library Rare Diseases GeneRIF ARCHS4 Predictions
Set type: genes associated with a disease
Resource: https://www.ncbi.nlm.nih.gov/gene/about-generif

Genes (199):
ABL1 ACTN1 ACVRL1 ADAM33 ADAMTS2 ADGRA2 ADGRF5 AEBP1 AFAP1 AMOTL1 ANGPTL2 AQP1 ARHGAP35 ARHGEF12 ARHGEF17 ATP2B4 BGN BMP1 C1R C1S CALD1 CAVIN1 CCDC80 CD151 CD248
CD81 CDC42BPB CDH11 CDH5 CKAP4 CLIC4 CLMP CNOT12 COL12A1 COL15A1 COL16A1 COL1A1 COL3A1 COL4A2 COL5A1 COL5A2 COL6A1 COL6A2 COL6A3 COPZ2 CREB3L1 CRIM1 CSRP1 CTIF CTNND1
CYBRD1 CYTH3 DAAM2 DAB2IP DDR2 DKK3 DLC1 DOCK1 DOCK6 EFEMP2 EHD2 ELN EMILIN1 EPAS1 EPB41L2 EVC EXT1 FBLIM1 FBLN2 FBLN5 FBN1 FERMT2 FKBP10 FKBP9 FN1
FRMD6 FSTL1 FZD4 GALNT15 GAS6 GASK1B GNG12 GPC1 H6PD HDLBP HEG1 HSPG2 HTRA1 IGFBP4 IGFBP7 IL6ST IRAG1 ISLR ITGA1 ITGA11 ITGB1 ITGBL1 JCAD KANK2 KIF13A
KIRREL1 LAMA2 LAMA4 LAMB1 LAMB2 LAMC1 LIMS2 LMO7 LOX LOXL1 LOXL2 LPAR1 LRP1 LRRC32 LTBP2 LTBP3 MAP4 MCAM MFGE8 MMP2 MPRIP MRC2 MRGPRF MSRB3 MXRA5
MXRA7 MXRA8 MYL9 MYLK MYO1C MYOF NDST1 NFIC NFIX NID1 NID2 NTN4 OSMR PALLD PALM2AKAP2 PAMR1 PARVA PCDHGA12 PCDHGB5 PCDHGC3 PCOLCE PDGFRA PHLDB1 PLXND1 PODN
PRRX1 PTK7 PTPRB PTPRM PXDN RAB11FIP5 RBMS2 RECK RPS6KA2 SASH1 SCARA3 SCARF2 SELENON SEPTIN11 SERPINH1 SH3PXD2A SH3PXD2B SLC12A4 SLIT3 SNX33 SPARC SPTBN1 SRPX SSC5D SVEP1
SYDE1 TAGLN TANC1 TEAD1 TGFBR2 THBS1 THY1 TIMP2 TJP1 TNS1 TNS2 TNS3 TNXB TPM4 TRAM2 TRIO TSPAN9 UACA VASN VWF ZC3H7B ZCCHC24 ZHX3 ZNF469
